# pancreatic cancer cell line

Organism: Homo sapiens
Source: Harmonizome dataset TISSUES Text-mining Tissue Protein Expression Evidence Scores
Set type: tissue
Association: protein-tissue associations from automated text-mining of biomedical literature
Measurement: association by text-mining

Genes (1178):
KRAS NRAS AKT1 HRAS CASP3 CDH1 CCKBR CCK SMAD4 BIRC5 SST TP53 SSTR2 CCND1 EGFR GAST MUC4 BAX TNFSF10 MUC1 PEX6 NDUFA5 BCL2L1 MMP9 MMP2
CDKN1A STAT3 XIAP CCKAR GRP DCK REG3A GLI1 ANXA5 BTC INS PARP1 MSLN CFTR TGFB1 CASP8 PIM3 CD44 VEGFA MTOR SRC BRCA2 CEACAM6 SLC29A1 CLDN4
MAP2K2 SMAD2 OGFR RAD51 CDK2 IGF1R ASPSCR1 BCL2L11 ERBB2 HDAC9 JUN CDKN2A DYRK1B ZEB1 CHEK1 CDH2 CCNB1 HIF1A MIR21 TGFBR2 CASP9 PROM1 DNTT PTGS2 ERBB3
AKT2 CD24 PSCA PLAU NEUROG3 S100A4 IL32 NTS FN1 MET NLRP2 RREB1 PAX4 SPINK1 BEND4 TGFBR1 CDK4 S100P NFKBIA PRSS1 ZHX2 BNIP3 SLC39A4 RRM2 PCNA
SHH CEL H2AX UPRT NUPR1 IGF1 CHMP1A SSTR5 SMAD3 PRKD1 LSM1 C3orf52 TMPRSS4 HSP90AA1 GRPR TNFRSF10B L1CAM HMGA1 RABIF EIF2AK3 PRDM15 PTEN TUSC3 KPNA7 CDK6
VIP ALOX5 TRIM31 TYMS INSM1 HMX1 HDAC1 EIF4EBP1 GCG GCK TNF CTNND1 SSR2 NLRP9 TERT CDC37 MDM2 CXCR4 DNMT1 TNFRSF6B PPARG HNF4A AURKA SSTR1 ARPC1A
MED29 ZG16B ODC1 NEUROD1 ABCC3 CXCL8 MIR95 NRP1 CASP7 GP2 GPC1 ABCG2 NOTCH1 FGF2 ZEB2 CDA H3-7 MMP7 CDKN1B NDRG1 DKK3 H3-3B H3-3A REG4 NME5
RPS6KB1 DPYD PTF1A KRT8 NUAK1 ZC3H7A GADD45A ST3GAL3 MAPK3 EZH2 SLC28A1 FOXM1 SMAD7 FASLG FAM3B SLC5A5 MAPK8 FGFR1 SMO BCL2 SFN ERG28 MUC17 ST3GAL4 ABCC5
CDC25A F2RL1 GLI2 CDC25B CDC25C MARVELD3 MARVELD2 LIG1 PIM2 ZNF462 FGF1 THBS1 RAB3D INSR DNMT3B CA2 RAC3 CXCL12 NOP14 RAC1 OCLN HHIP SNED1 SFXN5 CDK1
TP53INP1 ANXA2 BSG SSTR4 WNT8A RRM1 BECN1 TSPO XRCC6 VEGFC TCEA3 HBEGF FLT1 CTNNB1 TNS4 WNT7B CTRC SNAI1 FRAT2 FADD CLK2 KCMF1 JAK2 RALB IL6
PSMA4 LOX CHCHD3 LZIC RUNDC3B TF DCLK1 ALOX12 ERBB4 ABCB1 VANGL1 CLCA2 CCND3 SFXN2 CCT2 PTK7 EPCAM GIPC2 CCN2 PTPN3 RAB3B GLP1R ATM IL13RA2 CLDN18
YPEL1 ABCC1 ZC3H11A MAP2K3 LCN2 AGR2 PPP1R15A IAPP TYMP BIRC2 SFXN3 CSMD2 HSPA4 DDIT3 SEBOX MIR221 C19orf48P PTCH1 CFLAR SOD2 GPR161 CTSB FOS NDUFC2 SCTR
NOCT BCL2L10 EPHA2 GSK3B MUC16 WNT8B WNT2B NKD2 PTPN13 FGFR2 AIFM1 PAK4 TXNIP RIOK3 HBA1 TACR1 ZNF415 RPL38 RHBDF1 TOP1 KLF16 WNT9B EZR KLF10 MAP3K5
ARTN ZBTB10 MIR212 HBA2 LDOC1 IL1B HS3ST3B1 NQO1 RBMS3 PLG MST1 BRCA1 CLCA1 SIRT1 STAT1 SEC61A1 CEP104 DIRAS3 BHLHE40 RAB3C SLC25A25 SLC25A24 STX1A QSOX1 MUC2
DUSP6 ABCC4 TAC1 B3GNT6 RALA GPRC5A ARID1B SP1 ADCYAP1 CLCA4 PPM1H PDX1 AKT3 ICAM1 SMURF1 FRAT1 CD82 NANS TJP1 IQGAP1 CREB1 SULF1 GIPC1 IGHV3-30 LINS1
PPY DNAJA1 MMP14 SLC2A1 NDST1 HDAC2 H4C3 H4C2 H4C1 H4C6 H4C5 H4C4 H4C12 H4C11 H4C9 H4C8 H4C15 H4C14 H4C13 ETS1 H4C16 RNF13 CAVIN2 CPB1 HDAC3
CCND2 SLC39A6 COL18A1 BRSK2 NANOG TFF2 JDP2 MAL2 KLK7 PROK1 TMPRSS9 TMEM204 NEK8 ANP32A ATF4 EGR1 MMP1 FAM3C ALB KRT18 MAPKAPK2 PMAIP1 YAP1 ING4 KDR
PYY VEGFB CDH3 CHGA MAFA ANP32CP CDC42 BIRC3 SFXN1 ZNF224 GDF15 SPINT1 LUM MIR107 USP11 TXNDC5 HYAL3 APLP2 PDIA6 HGF RUNX3 EML1 MUC5B GATA6 WNT6
ACTR1A NMB BUB1 SMARCA4 SLC6A1 FBXW11 VAMP5 LGALS1 TUBB CDCP1 WNT3A SRPX MX1 GSPT2 WNT3 DIABLO ZKSCAN1 ACTR1B TXN ITGB1 SYCN RPL26 RPL39 TBX2 CREM
SNIP1 MIR190A KRT23 F3 NPTX2 PSMD11 PLK1 MAP1LC3B AREG MIR17 KCNT2 KREMEN2 PHLDA3 MRC2 IL1A RPL30 PKD1P6 CAV1 RHOXF2 XBP1 PFKFB2 PSMC6 SLC29A2 MAPK1 MIR10A
PDIA5 GGT2P RECK TNK1 PNLIPRP1 MGAT5 PRKDC CSK MAP4K1 ADAM9 XPA GIPC3 NT5E YY1 GCNT1 NAA10 GLB1 CMTM5 ARHGEF10 CXCR2 SLC1A7 TIMP2 GHRH SDC2 SLC5A8
MIR222 MTA1 ADCY2 TGM2 S100A6 SMUG1 BMI1 FGF5 ZNF23 TFPI2 VDAC1 OLFM4 MCM7 STMN1 SOS1 SUFU RPL23A GART KCNH2 BNIP3L CIB2 DPYSL3 ERN1 RNASEH2A VDAC2
CABP5 NTSR1 ROBO1 MBD1 SCAMP1 ATF6 FANCG MIR27B MIRLET7C IFITM1 GJD2 DYM PRIMA1 KCNT1 WNT10A DPEP3 ABCC13 LGALS3 ATXN10 NNMT CA9 PTPA SSTR3 KCNA10 SPOCK3
RCC1 AXL THEM4 ATR VASH1 LIN28B LIG3 CA4 TPX2 NEK9 WNT7A STK11 MIR192 NLE1 SLC2A2 DMBT1 TWIST1 RPS13 PTPN6 DPEP2 PCSK7 NKX2-8 SLC28A2 AURKB BMP2
CASP2 MDFI ETV4 KSR1 BOP1 P2RY2 FZD5 RET NES CTAGE1 MIR100 BMP8B GDNF FUT3 DMKN MAP4 SKP2 RAD51C DKK2 MRPS7 PDCD4 BGN ARHGDIB DKK1 RPLP2
PSMA5 WSB1 NMBR RNASE1 WNT5B MAP3K7 NGF GADD45B MECOM CAT CCAR1 PXN SOX18 C19orf33 SERPINE1 BMP4 TGM1 PNLIP MUC6 SELE MIRLET7B ZNF146 BRS3 PRKN PCSK9
PFKFB3 PFDN5 CCR4 CCL25 LCP1 DGUOK PPIA SALL3 WNT10B FANCC ING5 FUT6 RPS6KA2 GRB2 S100A2 MPZL2 GIT2 ADAM8 KCNH5 TNFRSF10C SLC26A2 TMSB10 COL14A1 KCNN4 RAP1B
TMPRSS15 S100A8 SLC26A3 MMP21 INSIG2 SLC26A5 SON FBXW7 CBX7 ANO1 MGMT P2RY6 EFNA3 NEK6 IL6ST LTB4R EEF1D SLC26A6 MYO7A ZCCHC7 RNF8 TRAP1 CCNE1 MIR148B ACVR1
XRCC3 FUT7 FANCD2 MED19 P2RY11 PPAN-P2RY11 C1GALT1C1 MDK RASSF2 MIR210 MIR10B ADGRG1 SELENOI EPS8 MIR185 VANGL2 PSMA1 CD74 RAD50 MEGF6 SKI BBC3 TFAP2A OSR2 SEMA4D
ANXA8 GPR119 PLCZ1 PPP2R2A TAB1 ABCA12 KCNJ11 HOXA3 ZNF197 UIMC1 BHLHA15 CCN6 RAD17 AGER ZNF35 FAP CHPF ISL1 IFNAR2 OGT ATF2 HAVCR1 CTNNAL1 DSG2 NTSR2
EVPL BID CDX2 PDE6C SYT3 MNX1 FUT1 ATOH1 RGS11 ADRM1 HOXB7 FBLN2 CCN5 REM2 REV1 CCNB2 TP53AIP1 BUB1B SEPTIN4 KCNK5 HES5 CCN4 SFRP4 PTTG1 XRCC2
CCNE2 CYTIP SYT7 STX1B LAMP2 MIR22 COPS5 PRDX1 TRPM8 MFN1 VMP1 S100A10 JAM3 ATG12 GJB2 PRP4K TLK1 TCF3 DBP GPD2 HNRNPA2B1 RGCC PPP2R1A WNT2 EXO1
MVP PRSS8 KIF11 KCNK18 SPHK2 SIM2 IRS2 MAZ MIR96 LRP6 RXRA LHX2 MALT1 COL6A3 STK4 ACVR2A HK1 FURIN ANXA4 TEP1 NKD1 PDGFRB ESPL1 ACVR1B MAP4K5
CDH4 FUT2 CD226 GCKR CCNA2 KCNK10 MMP24 PTAFR TPT1 IDH3B USP9X MAFB UCK2 BAG4 CCNG1 MST1R GIPR SIM1 TM4SF1 TFIP11 MMP10 ACKR5 IL22 IRS1 AQP8
E2F3 TCF7L2 WFS1 RAD52 FUT5 NID1 CA3 LRAT TENT4A STXBP1 MMP26 CTH ABCC2 ATP6V0A1 NCR1 PLEC ECT2 PLP1 TAGLN PDIA3 ACE2 MIR183 GNE FOXA2 MAPK11
SPHK1 GJC1 RAB3A MVD KCNK9 HNRNPK STX4 GGT1 NKX2-2 PSMD4 CALB2 HSPA5 AHCYL2 MAF MC2R ARNT HNRNPH1 TRPV1 GDI1 C4A IL17C NR3C1 BOC RBM4 MYLK2
RPN1 AHCYL1 CLDN1 ESAM CLDN7 SLC19A3 EEF1B2 ITPR2 RALBP1 KLRK1 GHRL NOX1 SMAD6 DUSP1 PSMB1 PRKD3 PLK4 CPE FERMT1 TFF3 RAB13 FADS1 KCNMA1 IER3 SLC30A2
G0S2 AHCY CAPG PTK2B SELENOS MMP3 LMAN1 CDX1 CLOCK TRH BEST1 RGS19 B3GALNT1 RPS19 IL33 FGF7 BBOX1 SLC19A2 CNOT2 RPN2 SDF4 COX5A ACVRL1 BBS2 ITGB3
TKT FZD3 CLPS RORC EBI3 SORBS2 IGFBP2 SMG1 TSPAN1 GDI2 RGS3 USP22 PDIA4 PPOX HS6ST2 EXOC2 TGFB3 HNF1A PFKFB4 SLC10A3 NEO1 KIF2C ZSCAN1 ZFP36L1 EHMT2
GPR39 PSMB5 MARK2 EDNRB CHRM4 GZMB S100G INTU PIAS4 WNT11 RAB2A DNAJB1 FUBP1 FOXQ1 ARHGEF2 KLK10 SLC4A4 TPRG1L CD164 FLT3 OAZ1 LDHA MMEL1 AMY2A CIRBP
MPST FRZB EPHB2 CALM3 CALM2 MIR146A CALM1 SMAD9 IL2RG SESN1 CSF1 F2R FKBP8 BMP10 FOXH1 E2F1 WASF3 POT1 ATIC RNASEH1 EIF4E P2RX4 RIOX2 COL6A1 SLC1A5
TRPC6 XPO1 ESRP1 PKLR SMARCC1 MCL1 HIC1 RPS16 DYRK1A MZF1 SCGB1D1 SYP ALDH1A1 TGFB2 CDC20 PPIF DUOX2 BRD4 PTPRJ TNFSF13 MIR31 ST6GAL1 RPE65 PIAS1 SOCS3
SLC46A1 SOX17 PIM1 THBS2 DNMT3A LIFR RBPJ PPP4C COL4A2 PRKCA CAMK2B NDRG2 CPS1 FZD8 PI3 P2RX1 GLI3 AHR ARHGEF1 CLDN3 PRF1 PFKFB1 AURKAIP1 PLA2G4A NUMB
EIF2B5 FZD10 FRK MTR WNT5A ARHGAP35 CIITA COX5B ELOVL4 PRKD2 PKM RRM2B P2RX2 CNTF HSP90B1 HIVEP3 MCRIP2 USP5 TNFRSF11B TPI1 UCP2 PKD1 FXYD5 RPLP0 TPM4
SULT2A1 MBOAT2 CNTNAP2 TRPC5 HYOU1 CTRB2 PRDM2 SLC15A1 SFRP1 BCL10 ENPP2 TUBB2A ANGPT2 MIR214 LGALS3BP ADH1A B4GALT6 PDS5B RAB1A PTK6 CDSN SOCS1 PIGR GNS IRAK3
MDH2 CTRB1 HSPD1 SESN2 RPL29 TFG NDUFA13 PCCA TEK DGAT2 MNT JAK1 MUC13 MDH1 DPEP1 RIPK1 CASR IL1R1 FLT4 TIMP1 BHLHE41 PIDD1 S100A9 MYBL2 VEGFD
KL PDCL2 GNA15 CENPE ADA PPIB ARHGAP1 BMPR2 GH2 KAT5 EGR3 PYCARD RPL32 BCL2A1 HTATIP2 CARD17P NELL2 PSAP GNA11 APEH PBX2 EREG ADORA3 CLN3 KIF23
XAF1 FZD6 PAFAH1B1
